Organism: Homo sapiens
Source: ChEA3 tissue library, pancreas
Content: genes co-expressed with the factor in samples of this tissue

Co-expressed genes (300):
MCOLN2, KCNJ12, TTL, RNF182, SMIM45, ELMOD1, VIM, EIF3B, DUXAP8, GJC1, ADAM11, ATF5, RRM2, NEU3, HERC4, PGAM5, MYBL1, MED15P5, VAX1, FBXO27, CEP55, ZNF780A, NUP43, HHIPL2, ARHGAP11A,
LA16C-60H5.7, PSMC4, MT1L, PRAME, GATA2, SSX2B, BTG4, ERCC6L, PAX2, BUB1, SEC23IP, RP11-216L13.21, SNX18P7, GMPS, WT1, ATP8B3, B4GALNT1, KIF4A, HOXC12, CHEK1, LPAR3, CGAS, DLX4, CHEK2, CDCA7,
RP11-496I2.5, ECT2, MGAT5B, RP11-125H8.1, HOXC13, RGS20, GOLGA8K, NRIP3, GDF5, KCNIP3, CYB5R2, CCT6A, CBX3, CTB-14A14.2, UBE2S, TYMS, FBL, CIP2A, C12orf56, HJURP, AMD1, MSH2, HOXB13, KRT32, NUP155,
RP11-146E13.5, DKC1, LRPPRC, NOLC1, TIMM50, PAF1, RP11-501C14.7, BUB3, KIF11, SEH1L, TBX1, TMEM278, CABYR, RUMY1, MCM8, DEPDC1, RYK, ZNF878, TOPBP1, MELK, COA7, DLX1, EIF3K, ECD, PKD1L1,
RUMY4, RP11-71B7.1, ADORA2B, TPX2, CENPA, POLR2D, STIL, BUB1B, CENPI, ANAPC1, ZNHIT6, PRIM2, NDC1, ZNF780B, PRRT4, SMS, ACOT12, CCDC63, HSPA8, SGO2, KPNA4, NOC3L, QTRT2, AC114776.1, CARD18,
ANKRD63, TXNDC2, PCYT1A, RPS16, WDR76, DDIAS, CDCA8, DESI2, HASPIN, CTPS1, TTK, PRR23A, TSR1, HMX3, CEND1, PRC1, SKA1, WDR12, AC010900.2, TCP1, GINS1, NCAPG2, FOXO1B, ANLN, GOLGA8H,
FBXO17, HMX2, LRP8, FIGNL1, POLR1E, RUMY2, NF2, SH2D5, TMEM41B, RP11-564D11.3, PIGX, CROCCP1, MRPL3, KIF23, RP11-495P10.9, CCT4, ELOVL2, MT1A, HOXC10, SUPV3L1, ERLIN1, GPSM2, CLTA, DFFA, C1QL4,
BEGAIN, GAS2L3, MED29, ARMC12, NEMP1, PDE10A, CTAGE7P, HSPD1, AC008427.2, PAXIP1, GRK1, HAUS2, RASL11A, VMA21, NCEH1, NDC80, KIF2C, RHBDF1P1, KIF14, CDCA5, RP11-55J15.2, CHD5, CNTROB, RP11-126O22.1, FBXO45,
RP11-622C24.1, AKT2, HELLS, SLC35F2, BIRC5, NOP56, TTC9B, BARX1, DHX33, PCOLCE2, STX1B, GABRD, RP11-679I18.4, TP53TG3B, INTS13, KRR1, ABCG4, SLC47A1, CWF19L1, PDCD11, ABCA4, PCGF6, PMS2, DBF4, PARPBP,
CGREF1, OVOL3, RFC4, ANAPC7, HSPA4, ACP7, SLC25A40, PMS2CL, UHRF1, RFLNB, DNA2, UBA2, TCAM1P, UTP14A, TTPA, PAK2, GLRX3, DLGAP5, TRIP13, HOXC11, DRAP1, P2RX5, DUXAP9, CEP43, NRROS,
RP11-178C3.8, SCML2, LRRC14B, SPDYE17, DNAJC9, NPM1, ZNF546, NDUFB4P11, RSPO4, HOXB9, RP4-738P15.4, RPF2, EIF4A1, CACNA1G, TARBP1, SPDL1, ULK4P1, C1QBP, SPAG5, KNL1, FASTKD4, GPR156, TRIM60P18, SMC4, CHAF1B,
IPO7, RACGAP1, GBX2, PIMREG, GEN1, SHCBP1, PSRC1, BNIP3P11, PRR35, TYSND1, TMPO, CEP85, RBM24, ZMYM1, RP11-562I5.1, XPO1, KNSTRN, COL6A4P1, DEPDC7, MCTS2, CKAP5, SBK3, C10orf90, SPDYE20P, ABCA10

Transcription factor: ALX4 (ALX homeobox 4)
